# DMRT3 (doublesex and mab-3 related transcription factor 3)

Organism: Homo sapiens
Source: ChEA3 tissue library, upper GI
Content: genes co-expressed with the factor in samples of this tissue

Co-expressed genes (300):
LYPD2, FDCSP, LCN2, ATP12A, RP11-251G23.2, OR52E7P, RP11-601H16.1, PIP, RNF7P1, RP11-12A20.10, FAM8A4P, OR10W1, PIGCP2, RP11-552J9.1, SERPINA9, CP, IGHV3-35, RPS20P25, RAP1BP3, ZDHHC19, RPL34P22, UGT2B29P, RP11-14I17.1, OR4D6, RP11-550I15.1,
MICOS10P3, RP11-758N13.3, ADAM5, RP11-447H19.2, RP11-277I20.2, CTD-2105E13.6, FAF2P1, RP4-631H13.5, TRDJ3, NDUFS6P1, RP11-794P6.2, CNGA4, APOBEC3A, MSLN, GPR6, RP4-733B9.1, OPTC, LRRIQ4, RP11-17G11.1, RP3-509I19.1, GPR143YP, UQCRFS1P3, RP11-1267H10.3, RP11-546B8.1, TBX15,
OR2L1P, RPS3AP40, CTD-2537L20.1, MRPS10P1, CTC-444N24.9, PRR21, FGF6, RP1-300I2.2, AC008984.6, MAJIN, ALX1, CDKN2A, GJA10, PRKACG, S100A11P2, EZH2P1, HMGB1P7, OR4F4, RP3-339A18.3, SERBP1P4, MTND4LP10, RP11-18O11.1, MTND2P31, HMGN1P19, RPL39P25,
MYL6P2, AVP, TSPY3, CTC-320C6.1, DUSP13B, Z69890.1, PRG3, RP11-31H5.1, MTND2P2, RPL36AP41, MRPS21P9, AC018693.5, VN1R92P, UMODL1, RP3-406A7.5, AC079354.6, RP11-132E11.4, RSL24D1P11, OR9G4, RP11-566H16.1, AC016629.7, NPM1P19, MUC16, MMEL1, KRT8P22,
IFNA10, TBX20, AP000343.1, AP000322.53, CH507-396I9.3, TRAV34, RP1-37N7.5, GALR2, OR6K5P, GS1-388B5.8, RP11-700F16.2, DUX4L37, PSG3, HJV, OR52N2, HSD3BP2, RP11-79C6.1, TSPY11P, RP11-566K19.9, CXCL17, VN1R91P, RP11-529J17.5, MTND6P12, PSG4, ATP6V1G3,
AC002429.4, APOL1, AC105402.2, RP11-816B4.1, FAM90A17, SLC7A15P, RP11-420C9.1, RP1-128M12.3, CEACAM7, CCL17, PTGER4P2, RP11-434C1.6, GOLGA6L3P, MTND4LP19, DNASE2B, RP11-642E20.5, TRBC1, RP11-1029M24.4, RNASEH1P1, RP11-428O23.1, RP11-114M5.3, RP11-532F6.2, NDUFS5P1, SYTL5, RP13-638C3.6,
SYCE3, UBE2V1P5, AC009238.6, RPL7P27, AC080125.1, BHLHA9, RP11-146F11.2, HMGB3P5, ADGRF1, CLEC19A, TRBV23-1, AC006427.2, KRT71, DUX4L8, THA1P, MTND6P20, RP11-371E8.4, CLEC4F, FAM197Y6, RPS20P10, ARSLP1, MMP7, RP11-59H7.1, COXFA4L3, MTND5P8,
AC006335.2, MUC15, TDRD5, AC007919.19, C5orf46, KRT83, RP11-793I11.1, MUC20, OFD1P4Y, AC092580.2, RP11-187C18.4, RP11-56B16.1, RPL12P43, ASIC5, RP1-60G11.1, AC006483.5, PRAMEF18, AC096664.1, TNFSF8, RNASEH1P2, OR7E161P, COX6A2, RP11-460N20.7, RP11-356I18.1, BTBD6P1,
RP11-185N2.1, AC067940.1, EIF1P3, GLT6D1, HMGB1P16, AC073325.2, AC110602.1, BNIP3P18, RARRES2P1, S100A4, IRAG2, LGALS3, CEACAM6, CCL15-CCL14, KYNUP2, RP11-1113L8.6, TRAV30, AC093166.4, MFAP5, S100A6, RP11-158L12.2, RP3-477M7.6, TCN1, RP11-151G12.2, CCL20,
CFB, GGT4P, GBP7, USP9YP32, USP9YP7, MTND3P25, RP11-885L14.1, RP11-397A15.4, RTL3, SLPI, RP11-183C12.1, CTD-2309H9.4, XXCOS-LUCA11.5, VN1R96P, LIPI, KRT222, TRGC1, HMGN1P34, TRIM48, AC013262.1, MTND4LP1, DEFB108D, PAGE5, MS4A8, AP000275.64,
OR2U1P, CYP2B7P, FGF16, RPL35P8, BNIP3P15, TSPAN1, TBL1YP1, AL008723.1, VN1R53P, RP4-590F24.1, ALOX15P2, OR7E91P, NR1D1, ATP5F1AP7, MTCO3P22, FABP6, KRT223P, TPT1P3, COX6CP6, TRDN, AC133551.1, S1PR4, IGHVII-1-1, SRD5A2, HMGB3P3,
PGAM1P6, EEF1A1P41, AC208162.1, AC225828.1, AC254847.1, MTND4P24, SNRPGP10, APCDD1L, CEACAM5, S100P, FUT3, TECRP2, CTD-2515C13.1, RP4-570O12.2, RFC3P1, TP53TG3F, LL22NC03-80A10.11, SMIM5, TRDV3, FABP5P5, TACSTD2, NEBL, DEFB131A, MTND4P7, DUX4L1
